# Regulation of MAP Kinase Pathways Through Dual Specificity Phosphatases Homo sapiens h dspPathway

Organism: Homo sapiens
Source: Enrichr library BioCarta 2016
Set type: genes taking part in a curated pathway
Resource: http://cgap.nci.nih.gov/Pathways/BioCarta_Pathways

Genes (9):
- DUSP1 (dual specificity phosphatase 1)
- DUSP2 (dual specificity phosphatase 2)
- DUSP4 (dual specificity phosphatase 4)
- DUSP6 (dual specificity phosphatase 6)
- DUSP8 (dual specificity phosphatase 8)
- DUSP9 (dual specificity phosphatase 9)
- MAPK14 (mitogen-activated protein kinase 14)
- MAPK3 (mitogen-activated protein kinase 3)
- MAPK8 (mitogen-activated protein kinase 8)
